Organism: Homo sapiens
Source: Enrichr library UK Biobank GWAS v1
Set type: genes mapped to variants associated with a trait
Resource: https://www.ukbiobank.ac.uk/tag/gwas/

Genes (32):
HECTD4, SLC28A3, NTM, SEC61B, ARID5B, CADM2, POLG, TSHZ3, CYP2A6, LRRIQ3, DPP4, TMEM182, ZEB2, RUNX1T1, CA10, ATXN2, UBAP2L, NEGR1, SLC4A10, PTPN11, PDCD6IP, CSMD1, TMTC4, MSRA, RBM19,
FBXO11, LSAMP, AS3MT, FAM163A, EBF2, NCAM1, SDK1

Set: Previous smoker 20116 1
